# Ppara (peroxisome proliferator activated receptor alpha)

Organism: Mus musculus
Source: TransmiR v3, ChIP-seq

Level 1: binding at a predicted promoter (254):
mmu-let-7a-1, mmu-let-7b, mmu-let-7c-2, mmu-let-7f-1, mmu-let-7g, mmu-mir-101a, mmu-mir-101c, mmu-mir-107, mmu-mir-1191b, mmu-mir-12180, mmu-mir-12182, mmu-mir-12184, mmu-mir-12185, mmu-mir-12191, mmu-mir-12192, mmu-mir-12193, mmu-mir-12196, mmu-mir-12197, mmu-mir-12198, mmu-mir-12201, mmu-mir-12202, mmu-mir-12205, mmu-mir-12206, mmu-mir-1231, mmu-mir-126b,
mmu-mir-1271, mmu-mir-129-2, mmu-mir-130a, mmu-mir-138-2, mmu-mir-141, mmu-mir-1843a, mmu-mir-1902, mmu-mir-192, mmu-mir-1931, mmu-mir-1932, mmu-mir-1934, mmu-mir-194-1, mmu-mir-194-2, mmu-mir-1942, mmu-mir-1945, mmu-mir-1946b, mmu-mir-1947, mmu-mir-1948, mmu-mir-1962, mmu-mir-1967, mmu-mir-1970c, mmu-mir-1981, mmu-mir-200c, mmu-mir-203, mmu-mir-203b,
mmu-mir-204, mmu-mir-211, mmu-mir-215, mmu-mir-219a-1, mmu-mir-21c, mmu-mir-22, mmu-mir-290b, mmu-mir-292b, mmu-mir-297a-2, mmu-mir-297a-3, mmu-mir-297a-4, mmu-mir-297b, mmu-mir-297c, mmu-mir-29b-2, mmu-mir-29c, mmu-mir-3064, mmu-mir-3065, mmu-mir-3067, mmu-mir-3069, mmu-mir-3073b, mmu-mir-3076, mmu-mir-3079, mmu-mir-3082, mmu-mir-3083b, mmu-mir-3084-2,
mmu-mir-3089, mmu-mir-3092, mmu-mir-3101, mmu-mir-3108, mmu-mir-3109, mmu-mir-32, mmu-mir-326, mmu-mir-331, mmu-mir-340, mmu-mir-3473c, mmu-mir-34a, mmu-mir-350, mmu-mir-365-2, mmu-mir-378a, mmu-mir-3965, mmu-mir-3968, mmu-mir-466a, mmu-mir-466b-1, mmu-mir-466b-2, mmu-mir-466b-3, mmu-mir-466b-4, mmu-mir-466b-5, mmu-mir-466b-6, mmu-mir-466b-7, mmu-mir-466b-8,
mmu-mir-466c-1, mmu-mir-466c-2, mmu-mir-466c-3, mmu-mir-466d, mmu-mir-466e, mmu-mir-466f-1, mmu-mir-466f-2, mmu-mir-466f-3, mmu-mir-466g, mmu-mir-466h, mmu-mir-466l, mmu-mir-466m, mmu-mir-466n, mmu-mir-466o, mmu-mir-466p, mmu-mir-466q, mmu-mir-467a-1, mmu-mir-467a-10, mmu-mir-467a-2, mmu-mir-467a-3, mmu-mir-467a-4, mmu-mir-467a-5, mmu-mir-467a-6, mmu-mir-467a-7, mmu-mir-467a-8,
mmu-mir-467a-9, mmu-mir-467b, mmu-mir-467c, mmu-mir-467d, mmu-mir-467e, mmu-mir-483, mmu-mir-484, mmu-mir-491, mmu-mir-505, mmu-mir-5100, mmu-mir-5112, mmu-mir-5113, mmu-mir-5118, mmu-mir-5121, mmu-mir-5128, mmu-mir-5129, mmu-mir-5135, mmu-mir-5621, mmu-mir-5624, mmu-mir-5626, mmu-mir-6236, mmu-mir-6347, mmu-mir-6349, mmu-mir-6353, mmu-mir-6369,
mmu-mir-6374, mmu-mir-6391, mmu-mir-6392, mmu-mir-6394, mmu-mir-6397, mmu-mir-6399, mmu-mir-6415, mmu-mir-6539, mmu-mir-669a-1, mmu-mir-669a-10, mmu-mir-669a-11, mmu-mir-669a-12, mmu-mir-669a-2, mmu-mir-669a-3, mmu-mir-669a-4, mmu-mir-669a-5, mmu-mir-669a-6, mmu-mir-669a-7, mmu-mir-669a-8, mmu-mir-669a-9, mmu-mir-669b, mmu-mir-669c, mmu-mir-669d, mmu-mir-669d-2, mmu-mir-669e,
mmu-mir-669f, mmu-mir-669g, mmu-mir-669h, mmu-mir-669i, mmu-mir-669j, mmu-mir-669k, mmu-mir-669l, mmu-mir-669m-1, mmu-mir-669m-2, mmu-mir-669o, mmu-mir-669p-1, mmu-mir-669p-2, mmu-mir-670, mmu-mir-6769b, mmu-mir-681, mmu-mir-6908, mmu-mir-6918, mmu-mir-6925, mmu-mir-6926, mmu-mir-6934, mmu-mir-6935, mmu-mir-6936, mmu-mir-6937, mmu-mir-6947, mmu-mir-6948,
mmu-mir-695, mmu-mir-6956, mmu-mir-6969, mmu-mir-697, mmu-mir-6970, mmu-mir-6971, mmu-mir-6975, mmu-mir-6994, mmu-mir-6995, mmu-mir-6996, mmu-mir-7004, mmu-mir-7005, mmu-mir-7012, mmu-mir-7015, mmu-mir-7021, mmu-mir-7022, mmu-mir-7025, mmu-mir-7031, mmu-mir-7034, mmu-mir-704, mmu-mir-7052, mmu-mir-7063, mmu-mir-7065, mmu-mir-7072, mmu-mir-7073,
mmu-mir-7077, mmu-mir-7078, mmu-mir-708, mmu-mir-7086, mmu-mir-7087, mmu-mir-7116, mmu-mir-719, mmu-mir-7212, mmu-mir-7219, mmu-mir-7225, mmu-mir-7227, mmu-mir-7235, mmu-mir-7237, mmu-mir-7240, mmu-mir-762, mmu-mir-7650, mmu-mir-7653, mmu-mir-7660, mmu-mir-7671, mmu-mir-7678, mmu-mir-7684, mmu-mir-7b, mmu-mir-8091, mmu-mir-8094, mmu-mir-8096,
mmu-mir-8099-1, mmu-mir-8105, mmu-mir-9718, mmu-mir-9768

Level 2: binding at a promoter supported by high-throughput data (115):
mmu-let-7e, mmu-mir-101b, mmu-mir-106b, mmu-mir-1192, mmu-mir-122, mmu-mir-1247, mmu-mir-1249, mmu-mir-125a, mmu-mir-137, mmu-mir-148a, mmu-mir-15a, mmu-mir-16-1, mmu-mir-1894, mmu-mir-1898, mmu-mir-1903, mmu-mir-1927, mmu-mir-1929, mmu-mir-1933, mmu-mir-1938, mmu-mir-1949, mmu-mir-1956, mmu-mir-1960, mmu-mir-1966, mmu-mir-1b, mmu-mir-207,
mmu-mir-2139, mmu-mir-219b, mmu-mir-21a, mmu-mir-23b, mmu-mir-24-1, mmu-mir-25, mmu-mir-26a-2, mmu-mir-26b, mmu-mir-27b, mmu-mir-3077, mmu-mir-3084-1, mmu-mir-3095, mmu-mir-3097, mmu-mir-30c-1, mmu-mir-30d, mmu-mir-30e, mmu-mir-3105, mmu-mir-339, mmu-mir-345, mmu-mir-3473d, mmu-mir-3473e, mmu-mir-3569, mmu-mir-375, mmu-mir-5104, mmu-mir-5124a,
mmu-mir-5134, mmu-mir-546, mmu-mir-5618, mmu-mir-5619, mmu-mir-574, mmu-mir-6371, mmu-mir-6398, mmu-mir-6400, mmu-mir-6541, mmu-mir-677, mmu-mir-6900, mmu-mir-6901, mmu-mir-6909, mmu-mir-6910, mmu-mir-6913, mmu-mir-692-1, mmu-mir-6921, mmu-mir-6922, mmu-mir-6930, mmu-mir-6931, mmu-mir-6938, mmu-mir-6940, mmu-mir-6946, mmu-mir-6951, mmu-mir-6958,
mmu-mir-6965, mmu-mir-6966, mmu-mir-6967-1, mmu-mir-6967-2, mmu-mir-6972, mmu-mir-6978, mmu-mir-6979, mmu-mir-6998, mmu-mir-7001, mmu-mir-7009, mmu-mir-7011, mmu-mir-7019, mmu-mir-7026, mmu-mir-7027, mmu-mir-7036b, mmu-mir-7042, mmu-mir-7051, mmu-mir-7054, mmu-mir-7060, mmu-mir-7068, mmu-mir-707, mmu-mir-7075, mmu-mir-709, mmu-mir-7115, mmu-mir-744,
mmu-mir-7655, mmu-mir-7663, mmu-mir-7664, mmu-mir-7668, mmu-mir-7675, mmu-mir-7687, mmu-mir-802, mmu-mir-8097, mmu-mir-8098, mmu-mir-8107, mmu-mir-8114, mmu-mir-8118, mmu-mir-877, mmu-mir-93, mmu-mir-99b
